channel activity
Nakaseomyces glabratus CBS 138, Gene Ontology annotations

Enables the energy-independent facilitated diffusion of a solute through a transmembrane aqueous pore or channel. Stereospecificity is not exhibited but this transport may be specific for a particular molecular species or class of molecules.

Identifier: GO:0015267
Synonyms: channel/pore class transporter activity; nonselective channel activity
Parent terms: is a passive transmembrane transporter activity
Child terms with annotated genes: monoatomic ion channel activity (10); gated channel activity (4)
Aspect: molecular function
Evidence codes: IEA electronic annotation

Genes annotated directly: enables, IEA (4):
AQY1 CAGL0A01221g FPS1 FPS2

Further genes annotated to more specific terms (10):
ATP16, CAGL0D05720g, CCH1, CAGL0I07865g, CAGL0C01287g, ATP6, ATP9, CAGL0E05940g, ATP8, CAGL0H02255g
